Set: regulation of RIG-I signaling pathway
Species: Homo sapiens
Database: Harmonizome dataset GO Biological Process Annotations 2025
Description: Any process that modulates the frequency, rate or extent of the series of molecular signals generated as a consequence of the cytoplasmic pattern recognition receptor (PRR) RIG-1 (also known as DDX58) binding to viral RNA. (Gene Ontology, GO_0039535)
Link: http://amigo.geneontology.org/amigo/term/GO:0039535
Set type: biological process
Association: gene-biological process associations from curated gene annotations
Measurement: association by literature curation

Genes (20):
- PUM1 (pumilio RNA binding family member 1)
- ZC3HAV1 (zinc finger CCCH-type containing, antiviral 1)
- USP15 (ubiquitin specific peptidase 15)
- BIRC2 (baculoviral IAP repeat containing 2)
- UFD1 (ubiquitin recognition factor in ER associated degradation 1)
- OASL (2'-5'-oligoadenylate synthetase like)
- RNF125 (ring finger protein 125)
- DDX60 (DExD/H-box helicase 60)
- BIRC3 (baculoviral IAP repeat containing 3)
- TRIM15 (tripartite motif containing 15)
- PUM2 (pumilio RNA binding family member 2)
- ZCCHC3 (zinc finger CCHC-type containing 3)
- GPATCH3 (G-patch domain containing 3)
- C1QBP (complement C1q binding protein)
- ANKRD17 (ankyrin repeat domain 17)
- USP17L2 (ubiquitin specific peptidase 17 like family member 2)
- NOP53 (NOP53 ribosome biogenesis factor)
- SEC14L1 (SEC14 like lipid binding 1)
- DHX58 (DExH-box helicase 58)
- NPLOC4 (NPL4 homolog, ubiquitin recognition factor)
